# negative regulation of PERK-mediated unfolded protein response

Organism: Danio rerio
Source: Gene Ontology annotations
Aspect: biological process
Evidence codes: IBA biological aspect of ancestor

Any process that stops, prevents or reduces the frequency, rate or extent of the PERK-mediated unfolded protein response.

Genes annotated directly (3):
- nck1a (NCK adaptor protein 1a): involved in, IBA
- nck1b (NCK adaptor protein 1b): involved in, IBA
- ptpn1 (protein tyrosine phosphatase non-receptor type 1): involved in, IBA

Identifier: GO:1903898
Synonyms: down regulation of endoplasmic reticulum unfolded protein response; PERK signaling; down regulation of PERK branch of UPR; down regulation of PERK-mediated unfolded protein response; down regulation of PKR-like ER kinase signal transduction; down regulation of UPR signaling by PERK stress sensor; down-regulation of endoplasmic reticulum unfolded protein response; PERK signaling
Parent terms: is a negative regulation of endoplasmic reticulum unfolded protein response; is a regulation of PERK-mediated unfolded protein response
Regulates: negatively regulates PERK-mediated unfolded protein response
